Phenotype: abnormal small intestine placement
Species: Mus musculus
Database: Mouse Genome Informatics, Mammalian Phenotype annotations of single-gene genotypes
Description: different location or arrangement of the small intestinal tract
Identifier: MP:0000497
Parent terms: is a abnormal small intestine morphology; is a abnormal intestine placement
Child terms with annotated genes: abnormal duodenum topology (2)

Genes whose perturbation gives this phenotype (4):
- Chtop (chromatin target of PRMT1): Chtop<tm1a(EUCOMM)Wtsi>/Chtop<tm1a(EUCOMM)Wtsi>
- Tent5c (terminal nucleotidyltransferase 5C): Tent5c<tm1b(KOMP)Wtsi>/Tent5c<tm1b(KOMP)Wtsi>
- Adcy9 (adenylate cyclase 9): Adcy9<tm1b(EUCOMM)Wtsi>/Adcy9<tm1b(EUCOMM)Wtsi>
- Pdx1 (pancreatic and duodenal homeobox 1): Pdx1<tm1Ted>/Pdx1<tm1Ted> PMID:7935793

Further genes annotated to more specific terms (2):
Clmp Psph
